GO term: histone H4K91 ubiquitin ligase activity
Species: Bos taurus
Database: Gene Ontology annotations
Description: Catalysis of the transfer of a ubiquitin molecule to histone 4 at the lysine-91 residue.
Identifier: GO:0141000
Synonyms: histone H4-K91 ubiquitin ligase activity; histone ubiquitin ligase activity (H4-K91 specific)
Parent terms: is a histone H4 ubiquitin ligase activity
Aspect: molecular function
Evidence codes: IEA electronic annotation

Genes annotated directly (1):
- DTX3L (deltex E3 ubiquitin ligase 3L): enables, IEA
